Transcription factor: RXRG (retinoid X receptor gamma)
Species: Homo sapiens
Database: ChEA3 tissue library, other lower GI
Content: genes co-expressed with the factor in samples of this tissue

Co-expressed genes (300):
SPAG4, BAIAP2, WFDC3, IGHV1-24, TUBA4B, AC104532.2, KYNUP2, CFAP52, AKAP14, CIBAR2, RPS7P8, ARHGAP40, IGLV7-46, IGKV2D-30, PTMAP8, CCDC187, DYNLT2B, AGGF1P9, GAPDHP57, DMAC1P1, LRRC23, YR211F11.2, BCRP6, RP13-266I11.1, OTP,
RP11-359P18.7, SPEF1, TSTD1, PRM2, OR2A12, RP5-961K14.1, ANKRD66, EIF3EP2, CIMIP1, PACRG, RPL21P71, NKPD1, SAMM50, FBXW9, DNALI1, SYCE1L, TEKT4, CENPM, ODAD2, MLF1, SCGB1D1, FOLR1, SPMIP6, AC104131.1, CAPSL,
RP11-561N12.1, C22orf15, TNNC1, ZNF474, RP3-329A5.1, PPIAP6, FEM1AP4, RP11-466G12.2, ACOX3, LPAR3, CTAGE11P, BBOX1, CCDC33, RSPH1, KRT8P19, SULT2B1, TCEA3, SCGB1D4, HINT2, SCGB1A1, LRRC37A5P, RP11-447H19.1, GRAP, RNF8, GUCY2D,
CIMAP3, NANOGP9, C9orf50, TEKT1, KIF9, SPA17, MORN5, KAZALD1, AC004386.4, RPA3, RP11-578F21.3, RP11-794P6.2, TMSB10, PEBP4, STK24P1, MKRN2OS, BTBD16, CCNO, KRT8P37, CRB3, C11orf16, AC004381.6, ANKRD35, RPL23AP43, WFDC2,
STOML3, RIBC1, SHISA8, MORN2, THEM6, FEM1AP2, CFAP144, DNAI2, COA8, RP3-454G6.2, KIF27, LRRC61, CFAP107, CEMP1, STRA13, HOATZ, ANKRD37, GMPR, AMY2A, ACP6, TFPT, BEX2, PIERCE1, HES6, FAM81B,
SFTA2, C10orf95, SPACA9, RPSAP8, CFAP68, THAP4, CSRP2, TEKT2, FDFT1, RNF183, FAM229B, LRRC71, HDHD3, TMEM107, DDB2, KRT8P28, ACP1, SLC25A1P5, WDR54, STYXL1, CIMIP6, HSBP1, DGLUCY, ZNHIT2, OCIAD2,
MT3, CKMT2, CITED4, CFAP210, ATP6V0E2, MVK, POM121L4P, GSTZ1, SLC46A2, RPS7P13, ZNF528, SLC25A10, PEX11G, DYNLRB2, PHLDA3, RSPH9, PPOX, CRIP2, SCRN2, HMGB3, CFAP119, PCBD1, BRF1, CFAP95, RP11-318A15.7,
FANK1, ASCC1, DYNC1I1, MNS1, TP53AIP1, COA3, RP3-340B19.5, KREMEN2, NDUFC2-KCTD14, IFT22, TRAPPC2B, DHRS4L2, PPFIA4, USP29, MUC7, CIB1, MTND4P29, RP11-133K1.1, LTC4S, SLC35G6, RP11-296O14.2, RP11-61N20.3, HMGB1P29, TRIM75, CALML4,
GCHFR, SPAG8, RPSAP12, HOXB1, EXOC5P1, MTND6P22, CRELD1, CCN3, RPL34P6, RGS9BP, AL645728.1, OSCP1, DRC10, TRAPPC6A, TMEM141, PKMYT1, STXBP2, FBXO16, SMIM22, DRC11, ERP29, USP9YP4, HEY2, RPL7P23, CFAP126,
CFAP96, AC245100.1, CFAP53, CRACDL, RNF208, CCHCR1, CFAP45, TRMT2A, MINAR2, C6orf52, DCXR, C21orf58, GMNN, RPL35P3, FREY1, PVALB, PLEKHB1, AC005086.2, DPCD, OR7E24, ZNG1C, GAPDHP28, AC010904.1, AC254788.1, MUC1,
BUD23, CICP20, CBR3, CFAP161, DERL3, CXXC1, ENDOG, ZNF321P, IL10, MTND1P22, SCGB2A1, LRRC46, RPS20P23, RP11-250H24.6, ADAM15, AC004692.5, SPATA31B1P, AP1M2, MSX1, FAM107A, NDUFA7, FBXL8, MAPK15, TRAF3IP2, RP11-490G8.1,
HINT1, SVIP, SOX7, ZFYVE19, PWWP2B, PYCR1, PTRHD1, LIN7B, HTATSF1P1, OFD1, SUPT20HL1, NAPSB, FAM201B, NUFIP1P1, DEGS2, RPS18P1, CCDC60, GNG11, CNPY3, UBBP2, ROPN1L, ZSWIM4, MZB1, TRMT10A, CETN2
